Organism: Homo sapiens
Source: DGIdb

Targets (12):
- CBX1 (chromobox 1): DTC
- VDR (vitamin D receptor): DTC
- RGS4 (regulator of G protein signaling 4): DTC
- ATXN2 (ataxin 2): DTC
- DRD1 (dopamine receptor D1): DTC
- NPSR1 (neuropeptide S receptor 1): DTC
- GMNN (geminin DNA replication inhibitor): DTC
- CFLAR (CASP8 and FADD like apoptosis regulator): DTC
- HPGD (15-hydroxyprostaglandin dehydrogenase): DTC
- ALDH1A1 (aldehyde dehydrogenase 1 family member A1): DTC
- EHMT2 (euchromatic histone lysine methyltransferase 2): DTC
- MPHOSPH8 (M-phase phosphoprotein 8): DTC

Compound: BAY-11-7085
